Granulosa cells, Ovary
Mus musculus, singleCellBase

Subtypes: Pre-granulosa cells
Papers: Two distinct pathways of pregranulosa cell differentiation support follicle formation in the mouse ovary
Tissue: Ovary

Markers, PMID 32759216 (4):
Foxl2, Kitl, Wnt4, Wnt6
